Organism: Mus musculus
Source: Gene Ontology annotations
Aspect: biological process
Evidence codes: ISO sequence orthology

Genes annotated directly (1):
- Fgfr1 (fibroblast growth factor receptor 1): involved in, ISO

Further genes annotated to more specific terms (2):
Robo1 Slit2

GO term: postnatal olfactory bulb interneuron migration
The migration of olfactory bulb interneuron precursors in the cerebral cortex that occurs after birth.
Identifier: GO:0021827
Parent terms: is a cerebral cortex tangential migration using cell-cell interactions; is a tangential migration from the subventricular zone to the olfactory bulb; part of olfactory bulb interneuron development
Child terms with annotated genes: chemorepulsion involved in postnatal olfactory bulb interneuron migration (2)
